Organism: Homo sapiens
Source: Probes & Drugs

Targets (7):
- POLB (DNA polymerase beta): biochemical pActivity 5.75
- L3MBTL1 (L3MBTL histone methyl-lysine binding protein 1): biochemical pActivity 5.25
- RECQL (RecQ like helicase): biochemical pActivity 5.19
- UCK2 (uridine-cytidine kinase 2): cellular pActivity 5.46
- BLM (BLM RecQ like helicase): biochemical pActivity 5.11
- TDP1 (tyrosyl-DNA phosphodiesterase 1): biochemical pActivity 4.5
- TP53 (tumor protein p53): biochemical pActivity 4.45

Compound: UCK2 Inhibitor-2
